# infantile hypotonia with psychomotor retardation and characteristic facies-3

Organism: Xenopus tropicalis
Source: Alliance of Genome Resources disease annotations
Evidence codes: IEA electronic annotation

An autosomal recessive intellectual developmental disorder characterized by very poor, if any, psychomotor development, poor speech, inability to walk independently and onset at birth or in early infancy that has material basis in homozygous or compound heterozygous mutation in the TBCK gene on chromosome 4q24.

Associated genes (1):
- tbck (TBC1 domain containing kinase): implicated via orthology, IEA based on TBCK (Hsa)

Identifier: DOID:0060935
Synonyms: IHPRF3; SYNDROMIC INFANTILE ENCEPHALOPATHY; TBCK-RELATED CONDITION; TBCK-RELATED DISORDERS; TBCK-related intellectual disability syndrome
Parent terms: is a autosomal recessive intellectual developmental disorder; is a Infantile Hypotonia with Psychomotor Retardation and Characteristic Facies
